roscovitine
Homo sapiens, Harmonizome dataset CTD Gene-Chemical Interactions

Link: http://ctdbase.org/detail.go?type=chem&acc=C104586
Set type: chemical
Association: gene-chemical associations by manual literature curation
Measurement: association by literature curation

Genes (33):
CDK5, CCND1, BCL2, BAX, CCNA2, TAF1, PARP1, NEFM, XIAP, TP53, DIABLO, BDNF, CYCS, PLK1, PPP1R1B, MAPK3, CSNK1D, DYRK1A, MAPK1, CDK2, RNR2, BIRC5, CASP9, MCL1, RBL1,
CDKN1A, CDK1, DAB2, CASP3, RB1, GRIA1, SP1, AIFM1
